GO term: phosphoserine residue binding
Species: Drosophila melanogaster
Database: Gene Ontology annotations
Description: Binding to a phosphorylated serine residue within a protein.
Identifier: GO:0050815
Parent terms: is a protein phosphorylated amino acid binding
Child terms with annotated genes: RNA polymerase II C-terminal domain phosphoserine binding (6)
Aspect: molecular function
Evidence codes: IBA biological aspect of ancestor; IPI physical interaction

Genes annotated directly (1):
- 14-3-3epsilon (14-3-3epsilon): enables, IPI with PlexA PMID:22500634; IBA

Further genes annotated to more specific terms (6):
tplus3a, CG10887, tplus3b, Rtf1, Pcif1, Atu
